Organism: Danio rerio
Source: Gene Ontology annotations
Aspect: biological process
Evidence codes: IBA biological aspect of ancestor

Genes annotated directly (2):
- abhd17ab (abhydrolase domain containing 17A, depalmitoylase b): involved in, IBA
- abhd17c (abhydrolase domain containing 17C, depalmitoylase): involved in, IBA

GO term: negative regulation of protein localization to microtubule
Any process that stops, prevents or reduces the frequency, rate or extent of protein localization to microtubule.
Identifier: GO:1902817
Synonyms: down regulation of protein localisation to microtubule; down regulation of protein localization to microtubule; down-regulation of protein localisation to microtubule; down-regulation of protein localization to microtubule; downregulation of protein localisation to microtubule; downregulation of protein localization to microtubule
Parent terms: is a regulation of protein localization to microtubule; is a negative regulation of protein localization
Regulates: negatively regulates protein localization to microtubule
